Corpus callosum agenesis
Homo sapiens, Enrichr library Rare Diseases GeneRIF ARCHS4 Predictions

Set type: genes associated with a disease
Resource: https://www.ncbi.nlm.nih.gov/gene/about-generif

Genes (200):
ABI2, ACVR2B, ADAMTS7, ADD2, ADGRL2, ADGRL3, AFDN, AGAP1, AGPAT4, AKT3, ANK2, ARHGAP21, ARID1A, AUTS2, B4GALNT4, BCL9, BOC, C14orf132, CACHD1, CACNG7, CBX1, CBX5, CCDC14, CDH2, CDH4,
CDON, CELF3, CELSR2, CELSR3, CEP170, CHD4, CHD7, CKAP5, CLASP1, CLASP2, CNTFR, CNTNAP2, CRB2, CRMP1, CSNK1E, CSRP2, CTNND2, DBN1, DCHS1, DCLK1, DCLK2, DENND2A, DPY19L3, DPYSL2, DPYSL3,
DPYSL4, DPYSL5, DRAXIN, DYNC1H1, EFNB2, EFS, ENAH, EPHA4, EXTL3, FAM168A, FAM171A2, FAT3, FAT4, FBN3, FGFR1, FNBP1L, FOXG1, FRMD4A, FZD3, GLI3, GPC2, GREB1L, GSK3B, GTF2I, HECTD4,
HIP1, HMGCS1, HNRNPA0, IGF2BP2, IGFBP2, IGFBPL1, IGLON5, IL17RD, ITSN1, KALRN, KDM5B, KIAA1549, KIF1B, KIF21A, KLHDC8A, KMT2A, LLGL1, LRP6, LRRN1, MACROH2A2, MAGED4B, MAGI1, MAP1B, MAP2, MAP6,
MARCKSL1, MEGF8, MEIS3, MEX3A, MID1, MPDZ, MTCL2, MYEF2, MYH10, NCAM1, NEO1, NINL, NKAIN1, NLGN2, NLGN3, NREP, NSD2, OGA, PCBP4, PGAP1, PHF21B, PHIP, POGZ, POU2F1, POU3F3,
PRR36, PRRC2B, PTPRD, PTPRG, PTPRS, QKI, QSER1, RABGAP1, RBFOX2, RCN2, RCOR2, RGMA, ROBO1, RP3-403A15.5, RSF1, RUFY3, SALL1, SALL2, SBK1, SCRN1, SDK1, SDK2, SEMA5B, SEMA6A, SEPTIN11,
SEPTIN3, SETBP1, SFPQ, SKIDA1, SMARCA4, SMO, SOX1, SOX11, SOX12, SOX2, SP8, SPAG9, SRGAP3, ST8SIA2, STOX2, SYNE2, SYT11, TAOK1, TCAF1, TENM3, TENM4, TET1, TMEFF1, TNKS, TNRC6A,
TP53BP1, TRIM2, TRIM24, TTC3, TUB, TUBA1A, TUBB, TUBB2B, UBXN7, USP22, VANGL2, WASF3, WDFY3, WSCD1, YLPM1, ZFHX4, ZFTA, ZIC1, ZNF423, ZNF462, ZNF521, ZNF532, ZNF608, ZNF618, ZNF704
